microRNA set: kinase activator activity (GO:0019209)
Species: Mus musculus
Database: miEAA, GO Annotations indirect mature

microRNAs (72):
- mmu-miR-1929-5p
- mmu-miR-5098
- mmu-miR-340-5p
- mmu-miR-503-5p
- mmu-miR-5110
- mmu-miR-1194
- mmu-miR-667-3p
- mmu-miR-1195
- mmu-miR-697
- mmu-miR-381-3p
- mmu-miR-3095-5p
- mmu-miR-669f-3p
- mmu-miR-873a-5p
- mmu-miR-151-5p
- mmu-miR-466i-3p
- mmu-miR-367-3p
- mmu-miR-31-5p
- mmu-miR-489-3p
- mmu-miR-362-5p
- mmu-miR-149-5p
- mmu-miR-1188-5p
- mmu-miR-93-5p
- mmu-miR-362-3p
- mmu-miR-223-3p
- mmu-miR-466p-3p
- mmu-miR-24-3p
- mmu-miR-1b-5p
- mmu-miR-466c-3p
- mmu-miR-3074-2-3p
- mmu-miR-466m-3p
- mmu-miR-20a-5p
- mmu-miR-203-3p
- mmu-miR-3089-5p
- mmu-miR-20b-5p
- mmu-miR-297a-5p
- mmu-miR-208a-5p
- mmu-miR-324-3p
- mmu-miR-181a-5p
- mmu-miR-370-3p
- mmu-miR-494-3p
- mmu-miR-466b-3p
- mmu-miR-466l-3p
- mmu-miR-3087-3p
- mmu-miR-34b-5p
- mmu-miR-511-3p
- mmu-miR-301b-3p
- mmu-miR-15a-5p
- mmu-miR-466o-3p
- mmu-miR-1906
- mmu-miR-150-5p
- mmu-miR-377-3p
- mmu-miR-335-3p
- mmu-miR-125a-5p
- mmu-miR-3071-5p
- mmu-miR-7b-5p
- mmu-miR-539-3p
- mmu-miR-124-3p
- mmu-miR-466f-3p
- mmu-miR-103-3p
- mmu-miR-106a-5p
- mmu-miR-34a-5p
- mmu-miR-329-3p
- mmu-miR-3065-5p
- mmu-miR-546
- mmu-miR-1224-5p
- mmu-miR-17-5p
- mmu-miR-3082-5p
- mmu-miR-3106-5p
- mmu-miR-425-5p
- mmu-miR-1936
- mmu-miR-26a-5p
- mmu-miR-29b-3p
